# platelet aggregation

Organism: Homo sapiens
Source: Harmonizome dataset GO Biological Process Annotations 2015
Set type: biological process

The adhesion of one platelet to one or more other platelets via adhesion molecules. (Gene Ontology, GO_0070527)

Genes (39):
FGG, WNT3A, METAP1, MYL12A, CSRP1, PIP5K1C, FLNA, FGA, TSPAN32, TLN1, ITGB3, GAS6, ITGA2B, SLC7A11, CLIC1, FGB, RAP2B, VCL, HBB, MYL9, P2RY12, GATA1, FERMT3, PIK3CB, STXBP3,
GNAS, FIBP, PTPN6, PDGFRA, ACTG1, HSPB1, TYRO3, MYH9, ILK, ACTB, PIK3CG, PLEK, STXBP1, BLOC1S4

Link: http://amigo.geneontology.org/amigo/term/GO:0070527
